endothelial cell migration
Homo sapiens, miEAA, miRPathDB GO Biological process mature

microRNAs (51):
hsa-miR-101-3p hsa-miR-105-5p hsa-miR-124-3p hsa-miR-125a-5p hsa-miR-126-3p hsa-miR-128-1-5p hsa-miR-128-2-5p hsa-miR-128-3p hsa-miR-130a-3p hsa-miR-132-3p hsa-miR-133b hsa-miR-135a-5p hsa-miR-135b-5p hsa-miR-138-5p hsa-miR-140-5p hsa-miR-144-3p hsa-miR-145-5p hsa-miR-146a-5p hsa-miR-152-3p hsa-miR-155-3p hsa-miR-155-5p hsa-miR-181a-5p hsa-miR-181b-5p hsa-miR-185-5p hsa-miR-199a-3p
hsa-miR-199a-5p hsa-miR-200b-3p hsa-miR-200c-3p hsa-miR-203a-3p hsa-miR-206 hsa-miR-21-5p hsa-miR-218-5p hsa-miR-22-3p hsa-miR-221-3p hsa-miR-223-3p hsa-miR-27a-3p hsa-miR-27b-3p hsa-miR-296-5p hsa-miR-29a-3p hsa-miR-29b-3p hsa-miR-31-3p hsa-miR-34a-5p hsa-miR-422a hsa-miR-429 hsa-miR-518a-5p hsa-miR-543 hsa-miR-624-3p hsa-miR-625-3p hsa-miR-6877-5p hsa-miR-9-5p
hsa-miR-92a-2-5p
